microRNA set: dystroglycan binding (GO:0002162)
Species: Mus musculus
Database: miEAA, GO Annotations indirect mature

microRNAs (46):
mmu-let-7b-5p mmu-miR-136-5p mmu-miR-149-5p mmu-miR-15a-5p mmu-miR-17-5p mmu-miR-200b-3p mmu-miR-200c-3p mmu-miR-205-5p mmu-miR-210-3p mmu-miR-223-3p mmu-miR-24-3p mmu-miR-26a-5p mmu-miR-3065-5p mmu-miR-30e-5p mmu-miR-31-5p mmu-miR-324-3p mmu-miR-340-5p mmu-miR-34a-5p mmu-miR-34b-5p mmu-miR-34c-5p mmu-miR-362-5p mmu-miR-369-3p mmu-miR-374b-5p mmu-miR-377-3p mmu-miR-429-3p
mmu-miR-466d-5p mmu-miR-466f mmu-miR-466f-3p mmu-miR-466h-5p mmu-miR-466i-5p mmu-miR-466j mmu-miR-466k mmu-miR-466l-5p mmu-miR-466m-5p mmu-miR-466n-5p mmu-miR-466q mmu-miR-467f mmu-miR-539-5p mmu-miR-541-5p mmu-miR-544-5p mmu-miR-6365 mmu-miR-669c-3p mmu-miR-669m-5p mmu-miR-677-5p mmu-miR-7073-3p mmu-miR-9-5p
